Organism: Mus musculus
Source: miEAA, miRTarBase mature

microRNAs (2):
mmu-miR-24-3p, mmu-miR-149-5p

microRNA set: Kansl3
